Set: abnormality of thrombocytes
Species: Homo sapiens
Database: Harmonizome dataset GWASdb SNP-Phenotype Associations
Description: An abnormality of platelets. (Human Phenotype Ontology, HP_0001872)
Link: http://jjwanglab.org/gwasdb/gwasdb2/gwasdb2/go_trait/HP:0001872
Set type: phenotype
Association: gene-phenotype associations by manual GWAS curation
Measurement: genetic association by data aggregation from genome-wide association and other genetic association studies

Genes (180):
ARHGEF3, CFAP251, ACKR1, JMJD1C, GGT1, SH2B3, DNM3, TMCC2, LUC7L, SLC22A12, NRXN2, RCL1, GP1BA, CCND3, TAOK1, CARMIL1, EHD3, TMPRSS6, PSMD13, CD36, SLC2A9, BCL11A, THPO, TPM4, G6PD,
EXOC3L4, PEAR1, MEF2C, LOC145837, ZFPM2, FAR2, HFE, F2R, LIPC, SLFN14, PSMD3, CDKN2A, TNNT3, ABCG2, ALPL, PRELID3B, PNPLA3, BAK1, MARCHF8, AP2B1, DOCK8, ABCC4, PTPN11, GRTP1, GCKR,
GPLD1, ANKMY1, BRF1, CD226, SGCZ, CABLES1, CBL, THADA, IRF1, ITPK1, HLA-DOA, PRKAG2, SLC14A2, RAD51B, BRD3, BAZ2A, TNFRSF13B, FEN1, KCNQ1, THRB, GLIS3, KALRN, PLEC, TIMM23, ALDH2,
HLA-B, DOCK7, NFE2, HBA1, DENND4A, TMEM79, PDIA5, ACAD10, BRAP, LDLRAD4, TRIM58, SAMM50, MME, UBE2L3, MFN2, WDR72, TPM1, CDK6, KIF1B, TERT, RPS11, ARVCF, XPO7, LRP2, PRKCE,
TYMP, RNF145, ABO, CCDC162P, BAD, COPZ1, IPCEF1, LDHAL6A, PCGF5, ANKS1B, ZNF583, TFR2, CETP, NEURL1, CASC15, BAZ1B, MACROD2, GPC6, MMP26, ITGA4, BCAS3, GALP, IRAG1, NCAPH2, EPO,
MMP25, ABCB9, PITPNM2, FGGY, DPYD, FAM234A, EYS, PTGER3, DCC, PLCB4, PRKG1, SOX5, PLA2G2C, MYOF, MPL, CDC20, FOXP2, CCDC102B, PARD3B, ABCA1, RPS6KA2, MIA2, SP140L, PRKN, GCDH,
LRRC4B, NPAS3, APOC1, NAALADL2, MICA, CNNM1, CAPN9, TRPV4, MRAS, TMEM121B, NELL1, COL24A1, CD109, TRAPPC6B, SLC6A1, SP140, GRIP1, MAK, OSBPL6, TSG101, MED24, SORBS1, CNTN4, PIEZO1, RALYL,
ZAN, MYB, SLC17A3, TFRC, SPTA1
